Organism: Bos taurus
Source: Gene Ontology annotations
Aspect: biological process
Evidence codes: IEA electronic annotation

Complexes and other annotated entities (6):
- taurine up-regulated 1 (LOC100848149): involved in, IEA
- sRNA (ENSBTAG00000052295.1): involved in, IEA
- sRNA (ENSBTAG00000051325.1): involved in, IEA
- sRNA (ENSBTAG00000052781.1): involved in, IEA
- sRNA (ENSBTAG00000054696.1): involved in, IEA
- lncRNA (ENSBTAG00000057919.1): involved in, IEA

GO term: regulation of eye photoreceptor cell development
Any process that modulates the frequency, rate or extent of eye photoreceptor development.
Identifier: GO:0042478
Synonyms: regulation of eye photoreceptor development
Parent terms: is a regulation of photoreceptor cell differentiation; is a regulation of cell development
Regulates: regulates eye photoreceptor cell development
